# bisphosphoglycerate 3-phosphatase activity

Organism: Rattus norvegicus
Source: Gene Ontology annotations
Aspect: molecular function
Evidence codes: IEA electronic annotation; ISO sequence orthology; ISS sequence or structural similarity

Catalysis of the reaction: (2R)-2,3-bisphosphoglycerate + H2O = (2R)-2-phosphoglycerate + phosphate.

Genes annotated directly (1):
- Minpp1 (multiple inositol-polyphosphate phosphatase 1): enables, IEA; ISS; ISO

Identifier: GO:0034417
Parent terms: is a phosphatase activity
